fetal cardiomyocyte vacuoles
Mus musculus, Mouse Genome Informatics, Mammalian Phenotype annotations of single-gene genotypes

abnormal presence of fluid-filled vesicles in the cytoplasm of the fetal and neonatal heart cells that undergo proliferation and are not yet terminally differentiated into binucleate or multinucleate cardiac myocytes

Identifier: MP:0031614
Synonyms: foetal cardiomyocyte vacuoles; vacuolated fetal cardiomyocytes; vacuolated foetal cardiomyocytes
Parent terms: is a abnormal fetal cardiomyocyte morphology

Genes whose perturbation gives this phenotype (4):
- Tsc1 (TSC complex subunit 1): Tsc1<tm1Chdl>/Tsc1<tm1Chdl> PMID:15888477
- Speg (SPEG complex locus): Speg<tm1Mkap>/Speg<tm1Mkap> PMID:19118250
- Th (tyrosine hydroxylase): Th<tm1Rpa>/Th<tm1Rpa> PMID:7715703; Th<tm2Rpa>/Th<tm2Rpa> PMID:7715703
- Ryr2 (ryanodine receptor 2, cardiac): Ryr2<tm1.1Hta>/Ryr2<tm1.1Hta> PMID:9628868
